Myog (myogenin)
Rattus norvegicus, TFLink, small-scale evidence

Targets (1):
- Chrng (cholinergic receptor nicotinic gamma subunit)
